Compound: SULFADOXINE
Species: Homo sapiens
Database: DSigDB
Evidence: ChEMBL activity

Targets (5):
- CYP1A2 (cytochrome P450 family 1 subfamily A member 2)
- CYP2C19 (cytochrome P450 family 2 subfamily C member 19)
- CYP2C9 (cytochrome P450 family 2 subfamily C member 9)
- CYP2D6 (cytochrome P450 family 2 subfamily D member 6 (gene/pseudogene))
- CYP3A4 (cytochrome P450 family 3 subfamily A member 4)
